Organism: Homo sapiens
Source: Harmonizome dataset HPO Gene-Disease Associations
Set type: phenotype
Association: gene-phenotype associations by mapping disease genes to disease phenotypes
Measurement: association by data aggregation

Genes (11):
RAB27A, JAK3, WAS, EPG5, RFXANK, RFX5, FAS, FASLG, CIITA, CASP10, RFXAP

Gene set: abnormal delayed hypersensitivity skin test
Delay in cutaneous immune reaction to specific antigens mediated not by antibodies but by cells. The delayed hypersensitivity test is an immune function test measuring the presence of activated T cells that recognize a specific antigen and is performed by injecting a small amount of the antigen into the skin. The area of the injection is examined 48-72 hours thereafter. (Human Phenotype Ontology, HP_0002963)
Link: http://compbio.charite.de/hpoweb/showterm?id=HP:0002963
